microRNA set: Gnathostomata
Species: Gallus gallus
Database: miEAA, MirGeneDB node locus precursor

microRNAs (130):
- gga-let-7a-1
- gga-let-7a-2
- gga-let-7a-3
- gga-let-7b
- gga-let-7c
- gga-let-7d
- gga-let-7f
- gga-let-7g
- gga-let-7i
- gga-let-7j
- gga-let-7k
- gga-mir-100
- gga-mir-103-1
- gga-mir-103-2
- gga-mir-106
- gga-mir-107
- gga-mir-10a
- gga-mir-10b
- gga-mir-124a
- gga-mir-124a-2
- gga-mir-124b
- gga-mir-125b-1
- gga-mir-125b-2
- gga-mir-128-1
- gga-mir-128-2
- gga-mir-1306
- gga-mir-130a
- gga-mir-130b
- gga-mir-130c
- gga-mir-133a-1
- gga-mir-133a-2
- gga-mir-133b
- gga-mir-133c
- gga-mir-135a-1
- gga-mir-135a-2
- gga-mir-135a-3
- gga-mir-137
- gga-mir-1388a
- gga-mir-140
- gga-mir-142
- gga-mir-146a
- gga-mir-146b
- gga-mir-146c
- gga-mir-148a
- gga-mir-148b
- gga-mir-153
- gga-mir-15a
- gga-mir-15b
- gga-mir-15c
- gga-mir-16-1
- gga-mir-16-2
- gga-mir-16c
- gga-mir-17
- gga-mir-181a-1
- gga-mir-181a-2
- gga-mir-181b-1
- gga-mir-181b-2
- gga-mir-18a
- gga-mir-18b
- gga-mir-190a
- gga-mir-190b
- gga-mir-196-1
- gga-mir-196-2
- gga-mir-196-3
- gga-mir-199-1
- gga-mir-199-2
- gga-mir-19a
- gga-mir-19b
- gga-mir-19b-2
- gga-mir-1a-1
- gga-mir-1a-2
- gga-mir-1b
- gga-mir-204-1
- gga-mir-204-2
- gga-mir-205a
- gga-mir-205b
- gga-mir-206
- gga-mir-20a
- gga-mir-20b
- gga-mir-211
- gga-mir-214
- gga-mir-218-1
- gga-mir-218-2
- gga-mir-2188
- gga-mir-219a
- gga-mir-221
- gga-mir-222a
- gga-mir-222b
- gga-mir-23b
- gga-mir-24
- gga-mir-26a
- gga-mir-26a-2
- gga-mir-27b
- gga-mir-29a
- gga-mir-29b-1
- gga-mir-29b-2
- gga-mir-29c
- gga-mir-301a
- gga-mir-301b
- gga-mir-302a
- gga-mir-302b
- gga-mir-302c
- gga-mir-302d
- gga-mir-30a
- gga-mir-30b
- gga-mir-30c-1
- gga-mir-30c-2
- gga-mir-30d
- gga-mir-30e
- gga-mir-32
- gga-mir-33-1
- gga-mir-33-2
- gga-mir-34a
- gga-mir-34b
- gga-mir-34c
- gga-mir-363
- gga-mir-367
- gga-mir-449a
- gga-mir-449b
- gga-mir-449c
- gga-mir-454
- gga-mir-7-2
- gga-mir-7-3
- gga-mir-9-1
- gga-mir-9-2
- gga-mir-9-3
- gga-mir-9-4
- gga-mir-92-1
- gga-mir-92-2
- gga-mir-99a
